Organism: Caenorhabditis elegans
Source: Gene Ontology annotations
Aspect: cellular component
Evidence codes: IDA direct assay

Genes annotated directly (2):
- exl-1 (Chloride intracellular channel exl-1): located in, IDA PMID:16737711
- sup-9 (Two pore potassium channel protein sup-9): located in, IDA PMID:14534247

GO term: muscle cell projection membrane
The portion of the plasma membrane surrounding a muscle cell projection.
Identifier: GO:0036195
Parent terms: is a cell projection membrane; part of muscle cell projection
